GO term: mannosyltransferase complex
Species: Mus musculus
Database: Gene Ontology annotations
Description: A complex that possesses mannosyltransferase activity.
Identifier: GO:0031501
Parent terms: is a intracellular protein-containing complex; is a transferase complex
Child terms with annotated genes: dolichyl-phosphate-mannose-protein mannosyltransferase complex (2); dolichol-phosphate-mannose synthase complex (3); glycosylphosphatidylinositol-mannosyltransferase I complex (2)
Aspect: cellular component
Evidence codes: IBA biological aspect of ancestor

Genes annotated directly (1):
- Pigv (phosphatidylinositol glycan anchor biosynthesis, class V): part of, IBA

Further genes annotated to more specific terms (7):
Dpm1, Pomt1, Pomt2, Dpm2, Pigm, Pigx, Dpm3
